Organism: Saccharomyces cerevisiae S288C
Source: Saccharomyces Genome Database phenotype annotations

Genes whose perturbation gives this phenotype (20):
- UBC4 (E2 ubiquitin-conjugating protein UBC4): overexpression, classical genetics PMID:17090950
- TEP1 (putative phosphatidylinositol-3,4,5-trisphosphate 3-phosphatase): null, homozygous diploid PMID:11070083
- UBC6 (E2 ubiquitin-conjugating protein UBC6): overexpression, classical genetics PMID:17090950
- PHO80 (Pho80p): null, classical genetics, YPGal, increased tolerance to lithium chloride in YEPGal grown cells due to increased phosphate levels PMID:28213126
- UBC7 (E2 ubiquitin-conjugating protein UBC7): overexpression, classical genetics PMID:17090950
- UBC5 (E2 ubiquitin-conjugating protein UBC5): overexpression, classical genetics PMID:17090950
- FPR1 (peptidylprolyl isomerase FPR1): null, classical genetics PMID:7529175
- CHS6 (Chs6p): null, classical genetics PMID:23015758
- UBC8 (E2 ubiquitin-conjugating protein UBC8): overexpression, classical genetics PMID:17090950
- INM2 (inositol monophosphate 1-phosphatase INM2): overexpression, classical genetics, similar resistance seen against toxic levels of sodium chloride PMID:10096091
- BCH2 (Bch2p): null, classical genetics PMID:23015758
- INM1 (inositol monophosphate 1-phosphatase INM1): overexpression, classical genetics, similar resistance seen against toxic levels of sodium chloride PMID:10096091
- UBC13 (E2 ubiquitin-conjugating protein UBC13): overexpression, classical genetics PMID:17090950
- UBC9 (E2 SUMO-conjugating protein UBC9): overexpression, classical genetics PMID:17090950
- POG1 (Pog1p): overexpression, classical genetics PMID:17986087; overexpression, homozygous diploid PMID:23800735
- HAL5 (protein kinase HAL5): overexpression, classical genetics PMID:10207057
- UBC1 (E2 ubiquitin-conjugating protein UBC1): overexpression, classical genetics PMID:17090950
- PEX4 (E2 ubiquitin-protein ligase peroxin 4): overexpression, classical genetics PMID:17090950
- UBA1 (E1 ubiquitin-activating protein UBA1): reduction of function, classical genetics PMID:30054382
- SAT4 (serine/threonine protein kinase SAT4): overexpression, classical genetics PMID:10207057

Phenotype: resistance to chemicals: increased (lithium chloride)
Parent terms: is a resistance to chemicals: increased
